tRNA demethylase activity
Xenopus laevis, Gene Ontology annotations

Catalysis of the removal of a methyl group from one or more positions within a tRNA molecule.

Identifier: GO:1990984
Parent terms: is a oxidative RNA demethylase activity; is a catalytic activity, acting on a tRNA
Aspect: molecular function
Evidence codes: ISS sequence or structural similarity

Genes annotated directly (1):
- fto.L (FTO alpha-ketoglutarate dependent dioxygenase L homeolog): enables, ISS
